Phenotype: 2-3 finger cutaneous syndactyly
Species: Homo sapiens
Database: Human Phenotype Ontology gene annotations
Description: A soft tissue continuity in the anteroposterior axis between the second to the third fingers that extends distally to at least the level of the proximal interphalangeal joints.
Identifier: HP:0001233
Synonyms: Syndactyly 2nd-3rd fingers; Syndactyly, 2-3 finger; Webbed 2nd-3rd fingers
Parent terms: is a Cutaneous finger syndactyly

Genes with this phenotype in their diseases (12):
- CDH3 (cadherin 3): EEM syndrome (OMIM:225280, 1/5)
- DSP (desmoplakin): Lethal acantholytic erosive disorder (ORPHA:158687, occasional)
- FANCF (FA complementation group F): Fanconi anemia complementation group F (OMIM:603467, 1/3)
- FGFR2 (fibroblast growth factor receptor 2): LADD syndrome 1 (OMIM:149730)
- GPC3 (glypican 3): Simpson-Golabi-Behmel syndrome type 1 (OMIM:312870)
- JUP (junction plakoglobin): Lethal acantholytic erosive disorder (ORPHA:158687, occasional)
- LRP4 (LDL receptor related protein 4): Sclerosteosis (ORPHA:3152, very frequent)
- SLC6A1 (solute carrier family 6 member 1): Proximal 3p25.3 microdeletion syndrome (ORPHA:435638, occasional)
- SLC6A11 (solute carrier family 6 member 11): Proximal 3p25.3 microdeletion syndrome (ORPHA:435638, occasional)
- SOST (sclerostin): sclerosteosis 1 (OMIM:269500); Sclerosteosis (ORPHA:3152, very frequent)
- TBX5 (T-box transcription factor 5): Holt-Oram syndrome (OMIM:142900, 1/1)
- WDPCP (WD repeat containing planar cell polarity effector): heart defect - tongue hamartoma - polysyndactyly syndrome (OMIM:217085); Heart defect-tongue hamartoma-polysyndactyly syndrome (ORPHA:1338, frequent)
